Organism: Homo sapiens
Source: Harmonizome dataset GO Biological Process Annotations
Set type: biological process
Association: gene-biological process associations from curated gene annotations
Measurement: association by literature curation

Genes (14):
CCM2L, MED1, NOTCH1, RBPJ, HEG1, HEY1, FOXH1, NRG1, SBNO2, S1PR1, HEY2, RHOA, DLL4, NKX2-5

Gene set: trabecula morphogenesis
The process of shaping a trabecula in an organ. A trabecula is a small, often microscopic, tissue element in the form of a small beam, strut or rod, which generally has a mechanical function. Trabecula are usually but not necessarily, composed of dense collagenous tissue. (Gene Ontology, GO_0061383)
Link: http://amigo.geneontology.org/amigo/term/GO:0061383
